microRNA set: LRRC8D
Species: Homo sapiens
Database: miEAA, miRTarBase mature

microRNAs (13):
hsa-miR-181a-5p, hsa-miR-1-3p, hsa-miR-30b-5p, hsa-miR-30a-5p, hsa-miR-181b-5p, hsa-miR-615-3p, hsa-miR-30d-5p, hsa-miR-454-3p, hsa-miR-30e-5p, hsa-miR-26b-5p, hsa-miR-181c-5p, hsa-miR-30c-5p, hsa-miR-181d-5p
